# enterocele

Organism: Xenopus tropicalis
Source: Alliance of Genome Resources disease annotations
Evidence codes: IEA electronic annotation

A prolapse of female genital organ that is characterized by the descent of a peritoneal sac containing small bowel into the rectovagnial space causing a bulge in the posterior vaginal wall.

Associated genes (9):
- aldh18a1 (aldehyde dehydrogenase 18 family member A1): implicated via orthology, IEA based on ALDH18A1 (Hsa)
- col1a1 (collagen, type I, alpha 1): implicated via orthology, IEA based on Col1a1 (Rno)
- col3a1 (collagen, type III, alpha 1 (Ehlers-Danlos syndrome type IV, autosomal dominant)): implicated via orthology, IEA based on Col3a1 (Rno)
- myod1 (myogenic differentiation 1): marker via orthology, IEA based on Myod1 (Rno)
- nkx2-1 (NK2 homeobox 1): marker via orthology, IEA based on Nkx2-1 (Rno)
- nos3 (nitric oxide synthase 3): marker via orthology, IEA based on Nos3 (Rno)
- pax3 (paired box 3): marker via orthology, IEA based on Pax3 (Rno)
- rxra (retinoid X receptor alpha): marker via orthology, IEA based on Rxra (Rno)
- tgfb1 (transforming growth factor beta 1): marker via orthology, IEA based on Tgfb1 (Rno)

Further genes annotated to more specific terms (70):
- ace (angiotensin I converting enzyme)
- add1 (adducin 1)
- agtr2 (angiotensin II receptor type 2)
- aldh1a2 (aldehyde dehydrogenase 1 family member A2)
- alx4 (ALX homeobox 4)
- atp7a (ATPase copper transporting alpha)
- bmp4 (bone morphogenetic protein 4)
- cbl (Cbl proto-oncogene, E3 ubiquitin protein ligase)
- cc2d2a (coiled-coil and C2 domain containing 2A)
- cep290 (centrosomal protein 290)
- eln1 (tropoelastin 1)
- ep300 (E1A binding protein p300)
- frem1 (FRAS1 related extracellular matrix 1)
- gata4 (GATA binding protein 4)
- gata6 (GATA binding protein 6)
- gon7 (GON7 subunit of KEOPS complex)
- hmgn2 (high mobility group nucleosomal binding domain 2)
- htr2a (5-hydroxytryptamine (serotonin) receptor 2A, G protein-coupled)
- igf1 (insulin like growth factor 1)
- igf1r (insulin like growth factor 1 receptor)
- igf2 (insulin like growth factor 2)
- igfbp5 (insulin like growth factor binding protein 5)
- kif14 (kinesin family member 14)
- kif7 (kinesin family member 7)
- kit (KIT proto-oncogene receptor tyrosine kinase)
- lage3 (L antigen family member 3)
- lrp1 (LDL receptor related protein 1)
- lrp2 (LDL receptor related protein 2)
- mks1 (Meckel syndrome, type 1)
- msx2 (msh homeobox 2)
- myrf (myelin regulatory factor)
- ndst1 (N-deacetylase/N-sulfotransferase (heparan glucosaminyl) 1)
- nos2 (nitric oxide synthase 2)
- notch3 (notch 3)
- nr2f2 (nuclear receptor subfamily 2 group F member 2)
- nup107 (nucleoporin 107kDa)
- nup133 (nucleoporin 133kDa)
- osgep (O-sialoglycoprotein endopeptidase)
- pdgfra (platelet derived growth factor receptor alpha)
- pitx2 (paired like homeodomain 2)
- pls3 (plastin 3)
- ptgds (prostaglandin D2 synthase)
- ptger1 (prostaglandin E receptor 1)
- ptgir (prostaglandin I2 receptor)
- rpgrip1l (RPGRIP1-like)
- scnn1a (sodium channel, non voltage gated 1 alpha subunit)
- scnn1b (sodium channel, non voltage gated 1 beta subunit)
- sftpa (surfactant, pulmonary-associated protein A)
- sftpa1 (surfactant protein A1)
- sftpb (surfactant, pulmonary-associated protein B)
- slc6a4 (solute carrier family 6 (neurotransmitter transporter), member 4)
- slit2 (slit guidance ligand 2)
- slit3 (slit guidance ligand 3)
- sod1 (superoxide dismutase 1)
- sod2 (superoxide dismutase 2)
- sox7 (SRY-box 7)
- tmem107 (transmembrane protein 107)
- tmem216 (transmembrane protein 216)
- tmem67 (transmembrane protein 67)
- tnf (tumor necrosis factor)
- tp53rk (TP53 regulating kinase)
- tprkb (TP53RK binding protein)
- vegfa (vascular endothelial growth factor A)
- vegfb (vascular endothelial growth factor B)
- wdr4 (WD repeat domain 4)
- wdr73 (WD repeat domain 73)
- wt1 (WT1 transcription factor)
- yrdc (yrdC N6-threonylcarbamoyltransferase domain containing)
- zbtb16 (zinc finger and BTB domain containing 16)
- zfpm2 (zinc finger protein, FOG family member 2)

Identifier: DOID:1283
Synonyms: hernia; hernias
Parent terms: is a prolapse of female genital organ; is a rectal disease; is a Anatomical Pathological Conditions
Child terms with annotated genes: meningocele (3); Encephalocele (10); Abdominal Hernia (7); Diaphragmatic Hernia (53)
